LYRM7
Homo sapiens, Harmonizome dataset Pathway Commons Protein-Protein Interactions

LYR motif containing 7. Inner mitochondrial membrane complex III (CIII) is the main enzyme complex in the mitochondrial respiratory chain, and Rieske Fe-S protein (UQCRFS1) is the last catalytic subunit added to the complex. The protein encoded by this gene is a nuclear-encoded mitochondrial matrix protein that stabilizes UQCRFS1 and chaperones it to the CIII complex. Defects in this gene are a cause of mitochondrial complex III deficiency, nuclear type 8. Three transcript variants encoding two different isoforms have been found for this gene. [provided by RefSeq, Jun 2014] (NCBI Entrez Gene Database, 90624)

Link: http://www.ncbi.nlm.nih.gov/gene/90624
Set type: interacting protein
Association: protein-protein associations from low-throughput or high-throughput protein-protein interaction data
Measurement: association by data aggregation

Genes (3):
- APP (amyloid beta precursor protein)
- UBC (ubiquitin C)
- UQCRFS1 (ubiquinol-cytochrome c reductase, Rieske iron-sulfur polypeptide 1)
